GO0051152 positive regulation of smooth muscle cell differentiation
Rattus norvegicus, miEAA, miRWalk GO mature

microRNAs (2):
rno-miR-145-5p, rno-miR-9a-5p
